microRNA family: miR-455-5p (seed AUGUGCC)
Species: Homo sapiens
Database: TargetScanHuman 8.0
Description: Members: hsa-miR-455-5p UAUGUGCCUUUGGACUACAUCG
Method: default predictions from seed matches in 3' UTRs; a lower score predicts stronger repression

Cumulative weighted context++ score -0.4 or lower (31):
- CACNB4 (calcium voltage-gated channel auxiliary subunit beta 4)
- TAOK1 (TAO kinase 1)
- DCAF5 (DDB1 and CUL4 associated factor 5)
- HNRNPL (heterogeneous nuclear ribonucleoprotein L)
- WDR45B (WD repeat domain 45B)
- INTS13 (integrator complex subunit 13)
- CENPP (centromere protein P)
- SRSF7 (serine and arginine rich splicing factor 7)
- SOCS3 (suppressor of cytokine signaling 3)
- CDC50A (cell division cycle 50 P4-ATPase accessory subunit A)
- NRIP1 (nuclear receptor interacting protein 1)
- IPO7 (importin 7)
- LAYN (layilin)
- TMEM167A (transmembrane protein 167A)
- SOX11 (SRY-box transcription factor 11)
- PPP1R12A (protein phosphatase 1 regulatory subunit 12A)
- NCK2 (NCK adaptor protein 2)
- CPEB1 (cytoplasmic polyadenylation element binding protein 1)
- TMED2 (transmembrane p24 trafficking protein 2)
- GREM1 (gremlin 1, DAN family BMP antagonist)
- ADD3 (adducin 3)
- NXPH1 (neurexophilin 1)
- LUC7L3 (LUC7 like 3 pre-mRNA splicing factor)
- TRAK2 (trafficking kinesin protein 2)
- TTC17 (tetratricopeptide repeat domain 17)
- COQ4 (coenzyme Q4)
- RANBP3 (RAN binding protein 3)
- GDAP2 (ganglioside induced differentiation associated protein 2)
- TUBB (tubulin beta class I)
- ROMO1 (reactive oxygen species modulator 1)
- MYLIP (myosin regulatory light chain interacting protein)

Score from -0.4 to -0.2 (79):
AAGAB, AL031666.2, ANKRD27, AP005482.1, ARMC10, ARRDC3, BAZ2B, BRD1, CDH22, CDK13, CDK14, CLOCK, CNOT12, CPEB3, DOCK9, DYNC1LI2, ESRRG, ETS1, FBXO30, FOXN3, FRMD5, GABRB2, GALNT13, GJC1, GLIS3,
HAS2, IRF2, JDP2, KANK4, KCNJ2, KDR, KDSR, KIF3A, KLHL23, KPNA1, LIN28B, LIN7A, MAN1A1, MFAP3L, MOB3C, MPV17, MTF2, MXD1, NR4A2, PAPOLG, PARVA, PEDS1, PEDS1-UBE2V1, PI15, PIK3CB,
PLCXD3, PLXNC1, PNRC1, POU6F2, PRMT1, PTP4A2, PTPRS, RAB18, RAB2A, RASSF3, RIC3, RPS6KB1, SECISBP2L, SEMA4G, SERP1, SHOC2, STK24, STT3B, THSD7A, TMEM86A, TNFAIP8, TNPO1, TSHZ3, UBE2V1, USP3,
WNT10B, ZFAND5, ZNF292, ZNF488

Score weaker than -0.2, or not scored (148):
- ABI2 (abl interactor 2)
- ADGRL3 (adhesion G protein-coupled receptor L3)
- ADNP (activity dependent neuroprotector homeobox)
- ARHGEF17 (Rho guanine nucleotide exchange factor 17)
- ARID1A (AT-rich interaction domain 1A)
- ARK2C (arkadia (RNF111) C-terminal like ring finger ubiquitin ligase 2C)
- ARMCX3 (armadillo repeat containing X-linked 3)
- ATP13A3 (ATPase 13A3)
- BEND4 (BEN domain containing 4)
- BLTP3B (bridge-like lipid transfer protein family member 3B)
- CACNA1C (calcium voltage-gated channel subunit alpha1 C)
- CAST (calpastatin)
- CASZ1 (castor zinc finger 1)
- CD47 (CD47 molecule)
- CDC73 (cell division cycle 73)
- CDH7 (cadherin 7)
- CDKN1B (cyclin dependent kinase inhibitor 1B)
- CDS2 (CDP-diacylglycerol synthase 2)
- CDYL2 (chromodomain Y like 2)
- CEP15 (centrosomal protein 15)
- CEP83 (centrosomal protein 83)
- CFAP263 (cilia and flagella associated protein 263)
- CHST7 (carbohydrate sulfotransferase 7)
- CLK3 (CDC like kinase 3)
- CLSTN2 (calsyntenin 2)
- CPA4 (carboxypeptidase A4)
- CPEB4 (cytoplasmic polyadenylation element binding protein 4)
- CPSF7 (cleavage and polyadenylation specific factor 7)
- CTNND1 (catenin delta 1)
- DDX3X (DEAD-box helicase 3 X-linked)
- DERL2 (derlin 2)
- DHX40 (DEAH-box helicase 40)
- DLGAP4 (DLG associated protein 4)
- DMXL1 (Dmx like 1)
- DNAAF9 (dynein axonemal assembly factor 9)
- DNAH10OS (dynein axonemal heavy chain 10 opposite strand)
- DYRK1A (dual specificity tyrosine phosphorylation regulated kinase 1A)
- EBF1 (EBF transcription factor 1)
- EPHA5 (EPH receptor A5)
- EPHA8 (EPH receptor A8)
- EPN2 (epsin 2)
- ERBB4 (erb-b2 receptor tyrosine kinase 4)
- FBXL7 (F-box and leucine rich repeat protein 7)
- FBXO33 (F-box protein 33)
- FBXO42 (F-box protein 42)
- FICD (FIC domain protein adenylyltransferase)
- FIGN (fidgetin, microtubule severing factor)
- FRMPD4 (FERM and PDZ domain containing 4)
- FZD5 (frizzled class receptor 5)
- GCFC2 (GC-rich sequence DNA-binding factor 2)
- GMEB1 (glucocorticoid modulatory element binding protein 1)
- HCFC2 (host cell factor C2)
- HNRNPC (heterogeneous nuclear ribonucleoprotein C)
- HOXB6 (homeobox B6)
- IGF1R (insulin like growth factor 1 receptor)
- INPP5K (inositol polyphosphate-5-phosphatase K)
- INTS6 (integrator complex subunit 6)
- INTU (inturned planar cell polarity protein)
- ITGA8 (integrin subunit alpha 8)
- KCMF1 (potassium channel modulatory factor 1)
- KCNMB3 (potassium calcium-activated channel subfamily M regulatory beta subunit 3)
- KCTD16 (potassium channel tetramerization domain containing 16)
- KDM3B (lysine demethylase 3B)
- KDM6A (lysine demethylase 6A)
- KIF1B (kinesin family member 1B)
- KLHL15 (kelch like family member 15)
- KMT2D (lysine methyltransferase 2D)
- KPNA3 (karyopherin subunit alpha 3)
- LDLRAD4 (low density lipoprotein receptor class A domain containing 4)
- LHX9 (LIM homeobox 9)
- LRRC40 (leucine rich repeat containing 40)
- MALSU1 (mitochondrial assembly of ribosomal large subunit 1)
- MEMO1 (mediator of cell motility 1)
- MFHAS1 (multifunctional ROCO family signaling regulator 1)
- MGAT5 (alpha-1,6-mannosylglycoprotein 6-beta-N-acetylglucosaminyltransferase)
- MNMIP1 (manchette microtubule inner protein 1)
- MPLKIP (M-phase specific PLK1 interacting protein)
- MTHFD1L (methylenetetrahydrofolate dehydrogenase (NADP+ dependent) 1 like)
- NDFIP1 (Nedd4 family interacting protein 1)
- NLK (nemo like kinase)
- NMT2 (N-myristoyltransferase 2)
- NPAS3 (neuronal PAS domain protein 3)
- NR3C2 (nuclear receptor subfamily 3 group C member 2)
- NRXN1 (neurexin 1)
- OCIAD2 (OCIA domain containing 2)
- ONECUT3 (one cut homeobox 3)
- PAG1 (phosphoprotein membrane anchor with glycosphingolipid microdomains 1)
- PATL1 (PAT1 homolog 1, processing body mRNA decay factor)
- PCDH1 (protocadherin 1)
- PDGFRA (platelet derived growth factor receptor alpha)
- PDK2 (pyruvate dehydrogenase kinase 2)
- PEAK1 (pseudopodium enriched atypical kinase 1)
- PHF12 (PHD finger protein 12)
- PLCG1 (phospholipase C gamma 1)
- PLEKHA6 (pleckstrin homology domain containing A6)
- PLXDC2 (plexin domain containing 2)
- PNISR (PNN interacting serine and arginine rich protein)
- PPIP5K2 (diphosphoinositol pentakisphosphate kinase 2)
- PPP2R5A (protein phosphatase 2 regulatory subunit B'alpha)
- PTGFRN (prostaglandin F2 receptor inhibitor)
- PTPRJ (protein tyrosine phosphatase receptor type J)
- R3HDM2 (R3H domain containing 2)
- RAF1 (Raf-1 proto-oncogene, serine/threonine kinase)
- RBIS (ribosomal biogenesis factor)
- RC3H1 (ring finger and CCCH-type domains 1)
- RFX7 (regulatory factor X7)
- RIMS4 (regulating synaptic membrane exocytosis 4)
- RIN2 (Ras and Rab interactor 2)
- RNF111 (ring finger protein 111)
- RNF44 (ring finger protein 44)
- RUNX2 (RUNX family transcription factor 2)
- S1PR1 (sphingosine-1-phosphate receptor 1)
- SESN3 (sestrin 3)
- SH3PXD2A (SH3 and PX domains 2A)
- SHC3 (SHC adaptor protein 3)
- SHH (sonic hedgehog signaling molecule)
- SHROOM1 (shroom family member 1)
- SMURF2 (SMAD specific E3 ubiquitin protein ligase 2)
- SORCS2 (sortilin related VPS10 domain containing receptor 2)
- SP3 (Sp3 transcription factor)
- SPINDOC (spindlin interactor and repressor of chromatin binding)
- SUZ12 (SUZ12 polycomb repressive complex 2 subunit)
- TAF4 (TATA-box binding protein associated factor 4)
- TBL1XR1 (TBL1X/Y related 1)
- TJP1 (tight junction protein 1)
- TMEM33 (transmembrane protein 33)
- TNRC6B (trinucleotide repeat containing adaptor 6B)
- TOMM22 (translocase of outer mitochondrial membrane 22)
- TPCN1 (two pore segment channel 1)
- TPR (translocated promoter region, nuclear basket protein)
- TRIM33 (tripartite motif containing 33)
- TRIM45 (tripartite motif containing 45)
- UBASH3B (ubiquitin associated and SH3 domain containing B)
- UBE2K (ubiquitin conjugating enzyme E2 K)
- UNC5B (unc-5 netrin receptor B)
- USP15 (ubiquitin specific peptidase 15)
- USP47 (ubiquitin specific peptidase 47)
- USP9X (ubiquitin specific peptidase 9 X-linked)
- UTY (ubiquitously transcribed tetratricopeptide repeat containing, Y-linked)
- VCAN (versican)
- VKORC1L1 (vitamin K epoxide reductase complex subunit 1L1)
- WDR41 (WD repeat domain 41)
- WDR72 (WD repeat domain 72)
- XPO5 (exportin 5)
- ZBTB8B (zinc finger and BTB domain containing 8B)
- ZFPM2 (zinc finger protein, FOG family member 2)
- ZNF516 (zinc finger protein 516)
- ZNRF1 (zinc and ring finger 1)
